phosphatidylinositol-3-phosphate phosphatase activity
Rattus norvegicus, Gene Ontology annotations

Catalysis of the reaction: 1-phosphatidyl-1D-myo-inositol 3-phosphate + H2O = 1-phosphatidyl-1D-myo-inositol + phosphate.

Identifier: GO:0004438
Synonyms: phosphatidylinositol-3-phosphatase activity
Parent terms: is a phosphatidylinositol monophosphate phosphatase activity
Aspect: molecular function
Evidence codes: IBA biological aspect of ancestor; IDA direct assay; IEA electronic annotation; ISO sequence orthology; ISS sequence or structural similarity

Genes annotated directly (13):
- Fig4 (FIG4 phosphoinositide 5-phosphatase): enables, IDA PMID:17909536
- Mtm1 (myotubularin 1): enables, ISS; IBA; IEA; ISO
- Mtmr1 (myotubularin related protein 1): enables, IBA; IEA; ISO
- Mtmr14 (myotubularin related protein 14): enables, IEA; IBA; ISO
- Mtmr2 (myotubularin related protein 2): enables, IEA; ISO
- Mtmr3 (myotubularin related protein 3): enables, IEA; ISS; IBA; ISO
- Mtmr4 (myotubularin related protein 4): enables, IEA; ISO
- Mtmr6 (myotubularin related protein 6): enables, ISS; IBA; IEA; ISO
- Mtmr7 (myotubularin related protein 7): enables, IBA; ISO
- Pten (phosphatase and tensin homolog): enables, ISO
- Sacm1l (SAC1 like phosphatidylinositide phosphatase): enables, IDA PMID:10887188; IEA
- Synj1 (synaptojanin 1): enables, ISS; IEA; ISO
- Synj2 (synaptojanin 2): enables, IDA PMID:11498538; IEA
